Organism: Homo sapiens
Source: Rat Genome Database disease ontology annotations
Evidence codes: IAGP association of genotype and phenotype

Genes annotated directly (1):
- CDAN1 (codanin 1): IAGP from ClinVar; IAGP from OMIM; IAGP PMID:12434312; 7 more

Disease: congenital dyserythropoietic anemia type Ia
A congenital dyserythropoietic anemia type I that has material basis in homozygous or compound heterozygous mutation in the CDAN1 gene on chromosome 15q15.2.
Identifier: DOID:0111398
Synonyms: ANEMIA, CONGENITAL DYSERYTHROPOIETIC, TYPE 1A; CDA Ia; CDAN1A; CDAN1-RELATED CONDITION; CDA type Ia
Parent terms: is a autosomal recessive disease; is a congenital dyserythropoietic anemia type I
